# posterior body morphology variant

Organism: Caenorhabditis elegans
Source: WormBase phenotype annotations

Animals exhibit variations in the form, structure or composition of the anatomy contained in the posterior region, compared to control animals.

Genes whose perturbation gives this phenotype (15):
- apl-1 (Amyloid-beta-like protein): (allele) WBPaper00029072
- hnd-1 (Hand transcription factor 1): (RNAi) WBPaper00006002
- mab-20 (Semaphorin-2A): (allele) WB:WBVar00000566
- nob-1 (Homeobox protein nob-1): (allele) WB:WBVar00054597; (RNAi) WBPaper00004109
- nob-3: (allele) WB:WBVar00054627
- pal-1 (Homeobox protein pal-1): (allele) WB:WBVar00054602
- php-3 (Homeobox protein php-3): (RNAi) WBPaper00004109
- skr-10 (Skp1-related protein): (RNAi) WBPaper00005129
- skr-7 (Skp1-related protein): (RNAi) WBPaper00005129
- skr-8 (Skp1-related protein): (RNAi) WBPaper00005129
- skr-9 (Skp1-related protein): (RNAi) WBPaper00005129
- tbx-8 (T-box transcription factor tbx-8): (allele) WBPaper00025190
- ubc-12 (NEDD8-conjugating enzyme ubc-12): (RNAi) WBPaper00004363
- utx-1 (JmjC domain-containing protein): (RNAi) WBPaper00041072
- vab-23 (C4H2-type domain-containing protein): (allele) WBPaper00035263

Further genes annotated to more specific terms (3):
unc-105, unc-62, vab-8

Identifier: WBPhenotype:0000793
Synonyms: posterior region morphology variant
Parent terms: is a body morphology variant; is a body axis morphology variant
Child terms with annotated genes: posterior body thin (1); posterior body dumpy (5); no back end (1)
